abnormal extraembryonic endoderm formation
Mus musculus (genes given as human orthologs), Harmonizome dataset MPO Gene-Phenotype Associations

malformation of the endoderm of the extraembryonic tissue that appears prior to gastrulation and performs critical functions during embryogenesis including nutrient uptake and transport from the mother to the embryo (Mammalian Phenotype Ontology, MP_0001724)

Link: http://www.informatics.jax.org/searches/Phat.cgi?id=MP:0001724
Set type: phenotype
Association: gene-phenotype associations from phenotyping studies of knockout mice
Measurement: association by various assays depending on phenotype

Genes (14):
- FOXD3 (forkhead box D3)
- HAND1 (heart and neural crest derivatives expressed 1)
- HAS2 (hyaluronan synthase 2)
- HNF1B (HNF1 homeobox B)
- HSP90B1 (heat shock protein 90 beta family member 1)
- HTT (huntingtin)
- LAMTOR1 (late endosomal/lysosomal adaptor, MAPK and MTOR activator 1)
- MYL1 (myosin light chain 1)
- PRICKLE1 (prickle planar cell polarity protein 1)
- SMAD2 (SMAD family member 2)
- SNX13 (sorting nexin 13)
- TNRC6A (trinucleotide repeat containing adaptor 6A)
- TRIM28 (tripartite motif containing 28)
- WNT3 (Wnt family member 3)
